Organism: Homo sapiens
Source: GenCC gene-disease validity submissions

Genes (1):
- CLN3 (CLN3 lysosomal/endosomal transmembrane protein, battenin): supportive (autosomal recessive, Orphanet) PMID:15965709

Disease: protracted juvenile neuronal ceroid lipofuscinosis 3
Identifier: MONDO:0979347
